Organism: Mus musculus
Source: Alliance of Genome Resources disease annotations
Evidence codes: IEA electronic annotation

Associated genes (1):
- Psmc5 (protease (prosome, macropain) 26S subunit, ATPase 5): implicated via orthology, IEA based on PSMC5 (Hsa)

Disease: Yu-Kury neurodevelopmental syndrome
An autosomal dominant intellectual developmental disorder characterized by developmental delay, speech delay, motor delay, and intellectual disability that has material basis in heterozygous mutation in the PSMC5 gene on chromosome 12q23.
Identifier: DOID:0070695
Parent terms: is a autosomal dominant intellectual developmental disorder
